Organism: Homo sapiens
Source: Harmonizome dataset CTD Gene-Chemical Interactions
Set type: chemical
Association: gene-chemical associations by manual literature curation
Measurement: association by literature curation

Genes (28):
- ACACA (acetyl-CoA carboxylase alpha)
- AHR (aryl hydrocarbon receptor)
- BECN1 (beclin 1)
- BIRC5 (baculoviral IAP repeat containing 5)
- CACNA1C (calcium voltage-gated channel subunit alpha1 C)
- CASP3 (caspase 3)
- CASP7 (caspase 7)
- CAT (catalase)
- CD34 (CD34 molecule)
- CXCL8 (C-X-C motif chemokine ligand 8)
- CYP1A1 (cytochrome P450 family 1 subfamily A member 1)
- EIF4EBP1 (eukaryotic translation initiation factor 4E binding protein 1)
- FLT3 (fms related receptor tyrosine kinase 3)
- FLT4 (fms related receptor tyrosine kinase 4)
- IL6 (interleukin 6)
- KCNH2 (potassium voltage-gated channel subfamily H member 2)
- NOS2 (nitric oxide synthase 2)
- PDGFRA (platelet derived growth factor receptor alpha)
- PGF (placental growth factor)
- PTEN (phosphatase and tensin homolog)
- RPS6KA1 (ribosomal protein S6 kinase A1)
- RPS6KA3 (ribosomal protein S6 kinase A3)
- SCN5A (sodium voltage-gated channel alpha subunit 5)
- SOX17 (SRY-box transcription factor 17)
- SQSTM1 (sequestosome 1)
- TSC2 (TSC complex subunit 2)
- VEGFA (vascular endothelial growth factor A)
- VEGFC (vascular endothelial growth factor C)

Gene set: sunitinib
A pyrrole that has formula C22H27FN4O2. (Chemical Entities of Biological Interest Ontology, CHEBI_38940)
Link: http://ctdbase.org/detail.go?type=chem&acc=C473478
